Organism: Homo sapiens
Source: Harmonizome dataset CCLE Cell Line Proteomics
Set type: cell line
Association: gene-cell line associations by differential expression of genes across cell lines
Measurement: protein expression by mass spectrometry

Genes (339):
MRPL12, ZFYVE19, VPS41, POLD2, CELSR1, ATAD3C, AASS, DNAH9, ANTXR2, RBM26, CACUL1, UGT1A6, TMEM177, TUBE1, ZNF318, YJU2, LARP4B, RBM33, ZNF768, GCFC2, RAB11FIP5, POLR1C, CYB5A, ATAD1, SCD5,
KAT2A, LIMCH1, RP9, KRIT1, FSTL1, WDR46, FADS3, SF3B3, FAM32A, SPPL2B, SSR1, ETFA, RPS6KB2, PTRH1, KIF4B, TJP2, FLII, EML1, CHCHD7, CARD11, H1-5, ADCY9, BAIAP2L1, IER3IP1, MEX3C,
CLGN, CAAP1, F8A1, RSRC1, TBC1D2B, FBXO38, PRG2, PMM1, SSH2, CFDP1, COX6A1, USP11, HNRNPL, FGFR1OP2, NOSTRIN, IGF2BP1, ROBO1, BLTP3B, ZFP36L2, TIA1, ZBTB20, RNF13, KBTBD7, PPP1R35, EEF1G,
KLHL22, YEATS2, PGD, HNRNPDL, RPL35A, TJP1, EDF1, UBXN6, METTL8, TIGAR, LAMTOR5, CC2D1A, ENY2, PPP2R1A, RPS6KA5, GEMIN2, MIF4GD, STAM, GPX7, TMPRSS4, MAX, HMGCS2, ZFAND6, LZTS3, ENO3,
SENP1, NCOR1, KPNB1, IDS, TESC, EPN2, ART4, ZNF609, SUOX, SUSD2, SAR1B, LRATD1, MED20, ALDH9A1, ARHGAP8, THOC2, PACS2, CA2, COL4A1, VWA8, ITPKB, USP13, PSEN2, TOM1, ATP6V1F,
PLA2G15, PSMB1, PLD1, IDH3G, FAM234A, GTPBP2, PPIL3, PYCR2, PURA, GOLGA7B, MRPS10, CDC26, PHF1, CUEDC2, SMC1A, AAMP, STARD3NL, ERC1, CYB5R3, BRMS1, RBMX2, KIF1B, ITGB1, AREG, EXOSC5,
WARS1, FOXRED2, PLPP6, KCTD1, TRABD, RFX5, DYNC2H1, RPA2, SNX11, CBX4, HMOX2, DAZAP1, ATP6V1C1, CRYBG3, SNRPG, LAMC1, YTHDF2, DPF2, EIF2B5, AP3S2, RPS3A, DNAJB14, GORAB, SCN11A, MAN2A2,
DBNL, THNSL1, CASP7, MRPS7, NUFIP2, HDLBP, SPR, GGA3, ZNF668, CNOT12, RNF185, KAT5, CNBP, HCRTR1, TRAF4, MRPS12, HPF1, STC1, ATP5F1C, IMPA2, STARD7, LSAMP, XPO7, DHX30, GTF2B,
TAGLN2, UBE4A, TDP1, SEPTIN9, MCCC2, CAMK1, CREBBP, NIF3L1, TEAD3, RBBP7, SEL1L3, ADAR, NEK6, ASB6, GINS2, ABCA3, RPA3, CAMKMT, FOXP4, TAF4, CBX1, SACK1F, MSL1, DDX5, TIMM13,
TYW1, LZTFL1, AMPD2, EML5, VPS35, RABAC1, CALD1, NUDT12, ERCC1, GLB1, CCDC59, DDA1, PHACTR4, BNIP2, EXOC5, KPNA4, GOLGA2, CEACAM5, WDR77, TUT4, KDM2A, BAG5, ELL, ZC3HAV1, MAK16,
FAM50B, TRAPPC6B, CSNK1G1, ZFPM1, ABHD11, TDRKH, MED10, UBXN4, RGPD5, UTP25, NDUFV3, CDC5L, ARHGAP21, G6PD, SAFB2, DDX6, KDM1A, FAM171A2, PRDM2, RBSN, DCD, TXN2, BRD8, ABCF2, TXNL4B,
PUS1, PPP2CA, SLC35F2, ATP5F1A, SKA3, SLC38A7, OS9, ATL2, ULBP2, ZNF185, RAB5IF, ZMYND11, MAN2B2, ARB2A, CLDN1, HMGA1, FAS, PDLIM5, LIMK1, DESI1, PTPA, ANAPC4, NUP155, XPO6, TSPAN1,
CTNND1, SMIM7, ITIH2, LRTM3, ARFIP2, DARS1, CRADD, ZNF579, EIPR1, CD36, ZNF574, MRPL9, UFD1, SETDB1, SNRPF, CBFB, TPD52L1, POLR1H, DDX27, SYNRG, GABPA, NPM1, ANKS1A, BICDL2, RERE,
MIA2, EXOSC4, WRN, POP5, YARS1, LAMTOR2, CDC25C, EHD2, XPNPEP3, DUS1L, HLA-B, MCM8, TAF1, FOXM1

Gene set: BT549_BREAST
Breast Invasive Carcinoma, NOS cell line (Cancer Cell Line Encyclopedia)
Link: https://depmap.org/portal/cell_line/BT549_BREAST
